Organism: Homo sapiens
Source: miEAA, GO Annotations indirect mature

microRNAs (22):
- hsa-miR-92a-3p
- hsa-miR-4766-5p
- hsa-miR-25-3p
- hsa-miR-539-5p
- hsa-miR-33a-5p
- hsa-miR-155-5p
- hsa-miR-363-3p
- hsa-miR-16-5p
- hsa-miR-367-3p
- hsa-miR-32-5p
- hsa-miR-646
- hsa-miR-3140-5p
- hsa-miR-4729
- hsa-miR-1-3p
- hsa-miR-92b-3p
- hsa-miR-15b-5p
- hsa-miR-9-5p
- hsa-miR-205-5p
- hsa-miR-615-3p
- hsa-miR-580-3p
- hsa-miR-3614-3p
- hsa-miR-137-3p

microRNA set: regulation of hormone levels (GO:0010817)
